Organism: Homo sapiens
Source: ChEA3 tissue library, innate immunity
Content: genes co-expressed with the factor in samples of this tissue

Co-expressed genes (300):
DBT FBXW2 NARS1 TMEM245 NDUFS1 CLTC TMEM184C UBE4B TASOR XPO1 TMX3 SMARCAD1 WNK1 ITPRID2 SLC25A46 BPNT2 CAPRIN1 PARG EIF4G2 CDK19 IPO8 TMED10 CCDC88A ZYG11B DHX57
ACTR2 ANKRD17 HIPK1 UBR3 IMPACT TAOK1 CBL NBR1 NSD1 DNAJC10 G3BP2 MLEC QSER1 HDLBP HERC2P2 NLK BIVM-ERCC5 GTF2I DCAF17 SERINC3 HERC2 SLF2 PEX1 NR2C2 CLPX
C2CD5 CPSF2 MAPK1 DPY19L4 SLC9A6 SLC35B4 MARF1 HP1BP3 CALU PAK2 RALGAPB UBXN2B EIF4EBP2 SLC35E1 CNOT6 PJA2 PPIP5K2 RANBP6 WDR82 SMARCA2 TTC8 LMBRD2 MAN1A2 GPAM ST13
ZC3H14 PANK3 HERC1 CSDE1 ZMAT3 HOOK3 CANX MRTFB ABCD3 FAR1 AKAP11 CTNND1 STARD7 ZNF106 RPRD2 NPEPPS ZBTB37 SNAPC3 EXD2 PRR14L CHD4 ARPP19 XPO7 RAB11FIP2 EIF4G3
VPS50 KDM3B KIF5B TCF12 ZNF217 ATG2B EXOC5 ARFGEF1 NNT AGGF1 WDFY3 USP9X ITGB1 SBF2 RNF20 MT-ND5 PRKAR1A PRRC1 RAD50 MBTD1 ZBTB44 NF1 RPRD1A SYNJ2BP IREB2
MINDY2 TUBGCP5 NEK9 CCPG1 DDX17 TOPBP1 AGO1 NXPE3 CAPN7 RPE MFAP3 LARP1 CHD9 FAM199X RASA1 TBL1XR1 KIAA1143 SMAD5 VKORC1L1 LRRC58 UGGT1 SRBD1 USP34 TNRC6A HEATR5A
ZKSCAN1 PHF20L1 RAP2A ZNF148 SMC1A DDB1 NEK4 GNAQ APC DPY19L3 TGFBR1 MTCL2 ZNF605 SNRNP200 RANBP2 MLLT10 UBXN7 VPS35 AVL9 ATP7A TM9SF3 SEPTIN2 PKM SOS2 EIF4B
RAB3GAP2 SF3B1 SLC35E2B DNAJB14 RETREG2 SNX13 CRYBG3 CCSAP ZNF623 ZNF609 CFAP97 ZFP14 STRN POLR2B ZMYM4 PURA TMOD3 ZBED5 DYRK2 ZNF772 ERLIN2 ZNF664 PBRM1 COX18 MTDH
LARS2 DIP2A ZFP30 ZFP90 HELZ BMPR1A MTAP ALKBH8 PIKFYVE PPP4R3B SCRN3 CCDC121 GALNT1 ZNF621 VHL CLCN3 FRYL ANKMY2 TMEM167A SANBR BACE1 ZNF260 MTREX CAB39 VIRMA
GCC2 TNPO1 RPL7L1 GAPVD1 ARL6 PRORP SECISBP2L TPR ACACA SLC25A36 HS2ST1 UTP14C DDX6 SC5D TBC1D14 MBTPS2 BTRC NFE2L1 DDX42 ZC3H11A PTAR1 CLCC1 SIK2 HACD3 NCOR1
COPB2 ALG10B PCMTD2 GOLGA3 ZNF12 FBXO45 KLHL9 CTCF PPP1R12A DPY19L1 RBBP4 GOLIM4 SLMAP ARID4A SPTAN1 TTBK2 HMGCR GPSM2 BLTP1 HSD17B4 PIK3C2A XPOT TNRC18 TTC17 APPBP2
TMED8 C6orf89 KLHDC10 TBCEL VPS41 VGLL4 DIXDC1 ARHGEF12 TCF20 CORO1C GOLGB1 SCARB2 MCM3AP IFT70A TRUB1 HECTD4 PGPEP1 TMEM106B MTX3 CASTOR2 CKAP5 TAF1 ZNF558 AARS1 ERLEC1

Transcription factor: ZNF561 (zinc finger protein 561)
